# palatopharyngeus

Organism: Mus musculus
Source: Alliance of Genome Resources curated wild-type expression
Aspect: anatomical structure

Genes expressed here (1):
- Myod1 (myogenic differentiation 1): (TS23, immunohistochemistry) PMID:28982687

Identifier: EMAPA:38097
Parent terms: is a pharynx skeletal muscle; is a palatal muscle
